Organism: Candidozyma auris
Source: Gene Ontology annotations
Aspect: cellular component
Evidence codes: IEA electronic annotation

Genes annotated directly: located in, IEA (6):
B9J08_000222, B9J08_001264, B9J08_002755, B9J08_004706, CJI97_001342, CJI97_004717

Further genes annotated to more specific terms (26):
B9J08_000328, B9J08_000536, B9J08_000567, B9J08_001240, B9J08_004122, B9J08_004274, B9J08_004519, B9J08_004912, B9J08_004927, B9J08_004989, B9J08_005505, CJI97_000059, CJI97_000111, CJI97_000145, CJI97_000434, CJI97_000538, CJI97_000976, CJI97_001057, CJI97_001419, CJI97_001428, CJI97_002046, CJI97_002112, CJI97_003328, CJI97_004336, CJI97_005011,
CJI97_005222

GO term: mitochondrial membrane
Either of the lipid bilayers that surround the mitochondrion and form the mitochondrial envelope.
Identifier: GO:0031966
Parent terms: is a organelle membrane; part of mitochondrial envelope
Child terms with annotated genes: mitochondrial outer membrane (8); mitochondrial inner membrane (18)
